GO term: cell surface receptor signaling pathway via STAT
Species: Gallus gallus
Database: Gene Ontology annotations
Description: An intracellular signal transduction process in which STAT proteins (Signal Transducers and Activators of Transcription) convey a signal to trigger a change in the activity or state of a cell. The STAT cascade begins with receptor activation followed by activation of STAT proteins by kinases. It proceeds through STA dimerization and subsequent nuclear translocation of STAT proteins, and ends with regulation of target gene expression by STAT proteins.
Identifier: GO:0097696
Synonyms: kinase activated-STAT cascade; kinase-STAT cascade; receptor signaling pathway via STAT; STAT signalling pathway
Parent terms: is a cell surface receptor signaling pathway
Child terms with annotated genes: cell surface receptor signaling pathway via JAK-STAT (24)
Aspect: biological process
Evidence codes: IEA electronic annotation; ISS sequence or structural similarity

Genes annotated directly (1):
- STAT3 (signal transducer and activator of transcription 3): involved in, IEA; ISS

Genes annotated directly: involved in, IEA (10):
INFG, NRTN, LEPR, IL6ST, CNTF, STAT1, CLCF1, LIF, IGF1, IL6R

Further genes annotated to more specific terms (19):
IL5RA CRCBL IL31RA IL12B SOCS5 CSF2RB STAT4 TYK2 JAK2 STAT6 STAT5A ERBB4 IFNAR1 CTR9 IFNL3A JAK1 FGFR3 STAT2 JAK3
